# positive regulation of growth hormone receptor signaling pathway

Organism: Homo sapiens
Source: Gene Ontology annotations
Aspect: biological process
Evidence codes: IC inferred by curator; IEA electronic annotation; ISS sequence or structural similarity

Any process that increases the rate, frequency or extent of the growth hormone receptor signaling pathway. The growth hormone receptor signaling pathway is the series of molecular signals generated as a consequence of growth hormone receptor binding to its physiological ligand.

Genes annotated directly (3):
- MBD5 (methyl-CpG binding domain protein 5): involved in, ISS
- JAK2 (Janus kinase 2): involved in, ISS; IEA
- GHRL (ghrelin and obestatin prepropeptide): involved in, IC PMID:12566947

Identifier: GO:0060399
Synonyms: positive regulation of growth hormone receptor signalling pathway
Parent terms: is a positive regulation of signal transduction; is a regulation of growth hormone receptor signaling pathway
Regulates: positively regulates growth hormone receptor signaling pathway
